Organism: Homo sapiens
Source: Enrichr library Enrichr Users Contributed Lists 2020
Set type: gene lists contributed by users
Resource: https://maayanlab.cloud/Enrichr

Genes (630):
SLC2A2, TMEM214, RPS6, TFAM, SUCLG2, MCU, ANXA7, DNAJB12, XPNPEP1, KPNB1, RPL27A, LGALS2, ANXA2, MEP1A, UQCRC1, ERLIN2, HMOX2, CYP2S1, HSD17B6, ANXA13, PLS1, MISP, KRT8, NDUFA13, HNRNPU,
ARF6, CPT1A, RPS14, PTGES2, MCCC1, NAPA, DMXL2, RPL9, CPNE3, RAB1C, EXOC3L4, RPS18, SLC25A4, CD74, FABP6, COMT, LRPPRC, GPD2, ARF1, MEP1B, ITGB1, MRPS27, HNRNPA0, HNRNPL, ATAD1,
PCBP1, ARL8B, COX20, CLPTM1L, VDAC2, CALR, TMX2, ATP5F1A, SRP68, RAB6A, NDUFS7, NOMO1, RPLP0P6, ACOX3, SURF1, EEF2, SDHA, SRPRA, RPL38, ITGB4, RPL23A, VAPB, COX5A, ACOX1, GALE,
GALNT4, ATP5PO, RPS8, SCFD1, VDAC1, OXCT1, RPL6, RPS5, GMDS, ERAP1, BDH1, COX4I1, HNRNPAB, MRPL45, TOMM22, TECR, MYO7B, SDF4, LGALS4, SLC25A10, ACSF2, MTHFD1, RPS12, ATP5F1D, OTC,
FKBP2, GNA11, GLUD1, LETM1, CYC1, SQOR, TJP3, SLC25A1, IDH2, ATP5ME, TMED3, ATP5F1B, ETFA, NPM1, SFPQ, RAB18, PPP2R1A, DHRS7B, MTX2, CFAP69, COX7C, MGST1, DDOST, RPN1, TRADD,
RFK, CTNND1, SDHB, AADAC, ACAA2, TOMM70, EZR, LCLAT1, KRT1, FKBP8, COX5B, UGT1A1, CSE1L, CTNNA2, CD38, PLA2G2A, AFG3L2, VIL1, PLB1, GNAI2, NDUFS4, PTBP3, NDUFA6, HADHA, NDUFS3,
STT3A, CDH1, OPA1, EPPK1, DDX3X, MAOA, ETFDH, SLC25A24, PFN1, RBM47, ATP5MG, SSR3, ACAD11, NDUFB7, PSME2, SRSF3, SRSF1, TGM2, FMO5, RACK1, RPS15A, RPL8, RPS16, HSPD1, SLC27A4,
LMNB1, EHD1, GSTP1, MOGAT2, ATP2A2, FBLN1, NRAS, COMTD1, TOMM6, ABCC3, ARL6IP5, GNPTAB, RPS19, GNB1, ITGA2, RCC1, CHDH, PDCD6, MVP, ALDH1B1, MAGOH, SEC61A1, SLC51A, ENO1, RPSA,
HADHB, CAT, SRSF2, ST3GAL4, RPS3, HADH, APMAP, RPL11, NDUFB8, TRA2B, EPCAM, P4HB, GFPT1, RHOT1, SEC31A, CFL1, LMNA, ACAT1, STT3B, PIGK, SCRIB, MCM3, MUC13, LRP1, S100A6,
RPN2, CCT3, PRDX1, TAP1, CHP1, CKB, SLC4A4, ACSL1, TCP1, ACADS, MME, TAPBP, MYO6, MATR3, PPA1, ALB, DHX9, GNAI3, TMOD3, MYO1A, JUP, TLN2, NOMO3, SULT1B1, RPS3A,
NPC1L1, RHOA, ATP2B1, DDX5, NDUFV2, ACE, KRT6A, NDUFS8, PKM, ATP1A1, RPL7A, ARG2, ANPEP, AIFM1, PDIA4, RPL7, SSR4, CUBN, CEP250, MYO5B, HSPA9, ATP5PD, HNRNPH1, CLCA1, TMPO,
HSP90B2P, B4GALNT1, LDHA, SLC3A2, TRAP1, PDXDC2P, TXNDC5, CCT7, AP2A2, NDUFA8, ENPEP, RPS15, MYH9, LMAN1, NUCLEOLIN, MYL12B, PDIA6, LRRC59, PLIN3, PCBP2, DNAJC3, MYH11, TIMM50, TARDBP, ALDH18A1,
RTN4, TKFC, ACTC1, TM9SF4, CLIC5, CPS1, APOB, RAP1BL, ABCB8, S100A10, RPL24, FAAH, LMAN2, RPL4, CCT2, NDUFS1, ATP13A1, AGPAT1, MRPS23, TUBA1B, IQGAP1, BAK1, DNAJB11, CSNK2A1, HNRNPA3,
SEC22B, NAALADL1, SACM1L, SLC34A2, TKT, CS, ZW10, IQGAP2, COPA, PSMD11, RPL23, UQCRFS1, UQCRQ, MTTP, RAB6D, POC1B-GALNT4, ALDOB, PDHA2, EFTUD2, HSD17B11, IDH1, EEF1A1P5, VAMP3, HACL2, VMP1,
PDIA3, DMBT1, RPS7, CTNNB1, UGGT1, ANXA11, AGR2, NOMO2, CLTC, HYOU1, EEF1A1, DLAT, PPIA, ALDH2, RPLP0, HSP90AB1, ACADM, RAB3D, RPL13, HP1BP3, VAT1, ETFB, TMEM120A, UQCRH, TAP2,
MYL6, HDLBP, NDUFB10, ABCB6, NDUFA5, KRT6B, TUFM, ATP2A3, RPS13, SPTLC2, RAB7A, CYB5R3, UQCRHL, RPSA2, AGAP1, CADPS, YIPF3, PCCA, RMDN3, CBX1, NDUFS6, NLRP6, MPP1, TMED4, TM9SF3,
NDUFA10, VCP, SND1, PON2, ATP8A1, RAB2A, AMACR, PSMC3, UQCRB, ERP44, ATP5PB, LAP3, UGT2A3, GLUD2, NDUFB6, ACADVL, RAB25, GNB2, PTBP1, CCDC150, SYNJ2BP, TUBB4B, NCLN, NDUFS5, ACO2,
MTCH2, RPS23, PLCB3, SLC25A22, CYP51A1, SPTBN1, SAMM50, RPS4X, UNC80, ATP8B1, DES, SLC25A11, FABP2, ITPR3, MYH14, COPB2, RPS2, HNRNPA2B1, SCARB2, PDHB, HNRNPUL2, PA2G4, COX7A2L, HSPA8, MYO1C,
RPS26P11, CAD, ACTG1, STOML2, ANXA6, CYB5A, TMED9, DDX21, KIF5B, ATP1B1, NDUFS2, HNRNPK, ACAD9, CSNK2A3, SAMHD1, DHRS7, SUCLA2, ACTR3, NDUFB4, PON3, HSD17B4, ECPAS, PRKAR2A, SLC25A3, TMED5,
ABCD3, RPLP1, MIA3, RAB5A, TOP1, TPM3, PIGR, RAB11B, RPS26, PDXDC1, CTNNA1, HSPA5, RALA, SRSF7, IMMT, KRT20, POR, MRPL23, APOA1, RHOG, RPS28, RAP1B, ACTBL2, PTRH2, CAMK2D,
RTCB, ATP5F1C, PFKP, VDAC3, KRT18, SLC25A12, EHHADH, RPL14, CPT2, TMED10, ENTPD5, ENDOD1, KRT7, ACE2, ACSL5, GDPD1, RPL30, NUCB1, MYO18A, DHRS1, UQCRFS1P1, RPL17, ATP5MGL, DYNC1H1, HSD17B12,
DDX1, PRODH, ABHD12, COX7A2P2, SUB1, MYL12A, B4GALNT2, MYL9, HNRNPF, ANXA4, TPD52, STAT1, TXN, EIF4A1, EMC1, GANAB, FBL, RPLP2, ABCB7, SCIN, RAB5C, LMNB2, OGDH, SDF2L1, COX7A2,
RRBP1, OAT, RAB1B, RNPS1, ASAH1, RPL3, ALYREF, PHB2, HSP90B1, RPL5, TOMM40, VIM, ITLN2, GAPDH, RPL12, SGPL1, TFRC, SEC23A, NDUFA11, ATP5PF, RAB6C, GCG, CDH17, PDCD6IP, PLGRKT,
HSP90AB3P, ITLN1, KRT6C, PCK2, DECR1, NDUFA9, PRDX2, HSD17B10, RAB14, DDX6, ATP6V1A, SPINT2, MYO1D, UQCR10, SLC26A6, NDUFV1, KRT79, HKDC1, COX6B1, SLC25A5, PRPF8, ME2, PLEC, NDUFA12, KRT19,
MAPK3, SLC25A15, ANXA2P2, HNRNPM, MRPL47, TPD52L2, RPL15, HSD11B2, RPS17, MCM5, NDUFB5, DPEP1, RAB1A, SFXN1, TUBA4A, CGN, NNT, PEX14, ARHGAP1, UQCRC2, MUC2, RPL10A, CAP1, RPL18, CANX,
DSP, TM9SF2, AGPS, GZMA, FIS1

Set: ileal mucosa proteins from B6, C3H, and DBA
